Organism: Caenorhabditis elegans
Source: WormBase anatomy annotations

Genes expressed here (3):
- hlh-1 (Myoblast determination protein 1 homolog): WBPaper00001358; WBPaper00002044
- hcp-3 (Histone H3-like centromeric protein hcp-3): uncertain, WBPaper00005281
- pha-1 (F-box domain-containing protein;FTH domain-containing protein): WBPaper00002047

Structure: Cppappa
Embryonic cell of pedigree Cppappa.
Identifier: WBbt:0006378
Parent terms: is a body wall muscle cell from C lineage; is a embryonic cell; is a VLR
